Organism: Homo sapiens
Source: ChEA3 tissue library, ovary
Content: genes co-expressed with the factor in samples of this tissue

Co-expressed genes (300):
KIF27 ANKRD18CP RRN3P2 GTF2IP5 SPATA31C1 PTPRO STXBP5L TXNDC8 LRRC9 CEP162 PSG8 AC108868.3 SCN1A TRPA1 MEP1B BMS1P1 UBE2Q2P6 CNTRL SLC9A9 PPM1E RP11-460N11.2 ODAD2 FAM194C RPL9P18 ZNF658B
USP45 POLQ LRRC37A11P SMG1P1 NEBL AC093616.4 HTR7 CCDC73 OR52B6 MMP27 NPIPB8 RP11-213G2.3 TTC41P NPIPB9 SMG1 TECTB PARG RP4-801G22.2 RP11-758G22.2 OR11H12 OR51B6 RP11-137P24.5 HNRNPKP2 SPDYE4 SATL1
ODAD2P1 OTOL1 OR5H7P OR4G2P LRRC37A3 SPATA16 ACSBG2 OR5BS1 DNTT SCN10A RP11-656G20.1 ZFHX4 ANKUB1 SLC4A10 UBTFL7 OR6K6 VN2R1P GSTA7P SMG1P6 OR1E2 NMS AWAT1 CNTNAP3P2 OR10A2 KLRF2
DNAH12 CTAGE6 KCNK18 OR51T1 TAS2R8 SLC15A5 PRAMEF35P BPIFB6 DNAI3 PSKH2 OR51K1P OR4F28P TRGJP2 TOPAZ1 RP11-119D9.4 NBPF1 PRAMEF10 KRTAP11-1 SPZ1 CUBNP1 SPRR4 OR4X2 DEFB115 OR56B1 KLRC2
RP11-166N6.1 TRAJ50 OR2AP1 MYO1H OR4C9P IFNA7 CD1C LGALS16 DNAH3 OR2L5 RP11-652G5.2 RP11-1396O13.15 DEFB121 SPINT4 OR52E2 PGBP OR56B2 IL36B OR1L8 RP11-59O2.1 OR4C13 CABS1 COL6A6 OR1B1 RP11-632K20.2
C1orf94 TRIM43B OR4K15 TRGJ1 TRGJ2 OR52E5 ODF1 KRTAP25-1 RP11-163O19.1 OR13C3 RSPO2 PRAMEF4 DPY19L2P1 RP11-404J24.1 PRAMEF7 RP11-439M15.1 TBC1D19 OR52W1 SPDYE22P OR4C10P OR1D2 UOX CNTN6 OR4M1 RP11-440D17.1
OR4F4 LALBA CCDC196 OR2T33 COL6A4P1 OR6Y1 HORMAD2 CIMIP6 ADAD1 OR2J1 FABP9 LACRT RP11-367J7.4 DEFB110 EI24P2 BMS1P3 MAS1L SLC10A6 OR4K8P TAS2R9 ELSPBP1 OR2AK2 RP11-578F21.6 BTG4 OR1D5
WFDC9 CR1L API5P2 OR52J3 OR1M1 SPO11 OCM2 OR2W1 FSBP IL9 DNASE2B KIR3DL2 BMS1P2 OR2T6 GRIA1 ULK4P2 OR52M1 ERVV-1 CFAP141 GOLGA8F ZC2HC1B OR56B4 SUMO1P1 OR4F21 MTND5P8
PGLYRP3 OR6C3 OR4X1 ENTHD1 OR10A5 OR52K1 SMG1P5 HFM1 CTD-2132H18.5 CSPP1 DEFB104A OR9A4 NBPF7P PRPS1L1 RGPD6 GABRR3 RIT2 OR2J3 DEFB109B SPAM1 OR52A5 ACKR4 IGKV1OR2-118 RP11-652G5.1 TNP1
GLT6D1 ACCSL KIR2DP1 GPX5 OR2M2 OR10Z1 ANO4 OR56A5 GOLGA8UP RP11-114H24.2 NOX3 CPO OR5H2 KRT222 GSTM2P1 CDH12P2 OR51G1 GLRA1 SPANXN3 DEFB116 KPLCE OR5H1 RP11-754I20.3 ANKRD30A RP13-157F18.2
IFNA4 ZNF705A TOX4P1 TARDBPP2 CHEK2P2 ZNG1E PARGP1 CTAGE16P SPANXN4 DEFB104B CYLC1 TRAV34 OR4A42P MRPS10P1 TRIM64C OR52I2 FAM106C CH17-264B6.4 NLGN1 WEE2 CMA1 CPA6 CCNYL3 ANKRD36 ZNF658
OR4K2 ZNF705B PRAMEF31P TRIM42 TAS2R7 OR2H1 OR10J2P CTC-471J1.10 KIR2DS3 ATP13A5 DEFB108A TAF7L KIR3DL3 MUC12 RP11-23J9.7 OR6B1 CTD-3187F8.12 ZNG1B OR51A7 TRIM53CP PRAMEF33 OCM OR5K3 OR10J5 TMPRSS11F

Transcription factor: ZNF852 (zinc finger protein 852)
